Set: increased physiological sensitivity to xenobiotic
Species: Mus musculus (genes given as human orthologs)
Database: Harmonizome dataset MPO Gene-Phenotype Associations
Description: decrease in the dose or concentration of a foreign compound required to induce a specific level of physiological response (Mammalian Phenotype Ontology, MP_0008873)
Link: http://www.informatics.jax.org/searches/Phat.cgi?id=MP:0008873
Set type: phenotype
Association: gene-phenotype associations from phenotyping studies of knockout mice
Measurement: association by various assays depending on phenotype

Genes (194):
TREX2, MAP3K6, CUL9, TSC1, MIF, NR1I2, GSTA3, MYD88, CYLD, CYP1A1, NCOA3, ATG4C, TDP1, PMS2, PAQR3, TGFBR2, IL10, NR1I3, ADH5, TRPV1, ABCC1, IL6ST, SDC4, RALGAPA2, IFNAR1,
GAL, MIR22, TP73, SLC6A2, IL22, VHL, NDRG1, TGFBI, POMC, TP53, RAE1, IL12A, GLP2R, CAST, MSH2, GNAI2, SPP1, ADCYAP1, IL36RN, XPA, SOD2, SLC47A1, SF1, RYR2, MXI1,
NIT1, GCLM, BCHE, CRADD, CPA3, NPAS4, AGTR2, CEACAM1, BUB3, ERCC1, PPARD, CEBPB, PPARGC1A, MYH11, CHORDC1, NFE2L2, FHIT, FOLR1, ACHE, NOS1, BUB1, PPP2R1A, TAAR1, IRF1, SNCA,
CHRM1, FST, AHR, MAPK8, DNAH11, SLC7A11, SLC1A3, FRZB, PON1, PTGS2, NLRP6, SKIL, IVNS1ABP, CAV1, SLC26A1, TNFSF10, CDKN1B, CX3CR1, TGM2, AGXT, OGG1, FLCN, TYROBP, UIMC1, SLC19A1,
IFNAR2, SLC22A3, THBS2, CDKN2A, UCP2, GPR26, RASSF1, COL5A3, ABCG2, CPB2, MPG, PPARG, CNR1, HPCA, PTGER1, PARK7, CCR2, RHOB, NLRP12, MIR451A, EPHA2, WWOX, IP6K2, TDP2, PSEN1,
PTPRT, EIF2AK3, PTGS1, PTPN22, PRKDC, ATF6, LYNX1, ABCB1, SKI, SMARCAL1, NACC1, IL6, EREG, MAP3K8, STK11, GRHPR, MYH6, PLCL1, RPS6KA5, PRKCH, ABCC10, CEBPA, CYGB, EGR1, AKT3,
HTRA2, PDC, SLC18A2, CX3CL1, HYOU1, APC, HTR2C, ERCC2, ABCB6, AQP5, PRIMA1, ALS2, GRIA4, APOD, CTH, IL22RA2, CHEK2, CHFR, HINT1, FOXM1, GRIA2, MGMT, DRD2, KIT, CD226,
ERRFI1, CDKN1A, RGPD1, MPO, GAST, GRN, DNAI7, FPR2, KLF10, PTK2, TP53INP1, B3GNT6, NTRK2, NOS3, PRF1, TMBIM6, BLMH, UACA, CAT
